Organism: Schizosaccharomyces pombe
Source: PomBase single-locus phenotype annotations

Genes whose perturbation gives this phenotype (2):
- csm1 (microtubule-site clamp monopolin complex subunit Csm1/Pcs1): csm1delta (deletion, microscopy) PMID:19758558
- nsk1 (Clp1-interacting, microtubule plus-end binding Nsk1): nsk1-18A (amino_acid_mutation, Not assayed or wild type, microscopy) PMID:22065639

Further genes annotated to more specific terms (1):
ark1

Phenotype: merotelic kinetochore attachment
A cellular process phenotype in which the attachment of spindle microtubules to the kinetochore during a mitotic or meiotic nuclear division results in the connection of a single kinetochore to both spindle poles.
Identifier: FYPO:0002651
Synonyms: merotelic attachment of spindle microtubules to kinetochore
Parent terms: is a abnormal attachment of spindle microtubules to kinetochore
Child terms with annotated genes: merotelic kinetochore attachment during mitosis (2)
